Organism: Homo sapiens
Source: Enrichr library HuBMAP ASCT plus B augmented w RNAseq Coexpression
Set type: marker genes of a cell type
Resource: https://hubmapconsortium.github.io/ccf-asct-reporter/

Genes (99):
UNC80 CDKL5 CLASP2 SRRM4 WDPCP UNC13C NTRK3 SCN3B HCN1 FUT9 SHISA9 SCG3 AGBL4 SYT2 RAB3C LRRTM4 CNTNAP2 RPAP2 STK33 ZDHHC15 CDH8 MPPED2 EPB41L4A SCN1A AMER3
FGF13 GPR137C ASTN2 MAGI2 ZNF445 UNC79 MGAT4C RYR3 ORC4 NRXN1 STMN4 FAM228B UBN2 ZNF382 DGKB FTO AP3B2 INTU ZBTB8B ARHGEF9 MIPOL1 CNTNAP5 ZNF793 GRM7 SLC24A2
CSMD3 KPNA5 TRPM3 SLC7A14 SRGAP3 BAZ2B TNR DDX25 PTCHD1 KIAA1328 FRRS1L LGI1 ICA1L SV2C MYT1L LSAMP CYP46A1 ATXN3 CACNB4 ADCY2 CTNNA2 MCF2L2 KCNB1 ZNF519 GRIA4
FAM135B KCNJ6 ZNF471 CCDC30 ZNF493 ST8SIA3 CACNA1A ESRRG GABRA1 B3GAT1 PPP2R2B AMER2 VSTM2A SVOP SSTR2 VWC2 ATCAY PCDHA4 XKR4 CELF4 KCNJ9 CNTN2 ZNF483 FSIP2

Gene list: Exc L3 Lamp5 Carm1P1 (id:200)
